Organism: Homo sapiens
Source: RegNetwork

Targets (6):
- NKX2-2 (NK2 homeobox 2)
- HES1 (hes family bHLH transcription factor 1)
- NEUROD1 (neuronal differentiation 1)
- PAX6 (paired box 6)
- PAX4 (paired box 4)
- VSX2 (visual system homeobox 2)

Regulator: NEUROG3 (neurogenin 3)
